Gene list: Ketoacidosis
Species: Homo sapiens
Database: Enrichr library DisGeNET
Set type: genes associated with a disease
Resource: https://www.disgenet.org

Genes (13):
ABCC8, ACSF3, CA5A, CYC1, EIF2AK3, GCK, GK, INS, IVD, KCNJ11, MCCC2, PDX1, SLC16A1
